# HP_T_WAVE_INVERSION

Organism: Homo sapiens
Source: MSigDB 2026.2.Hs, Human Phenotype Ontology

T-wave inversion. An inversion of the T-wave (which is normally positive). [https://orcid.org/0000-0002-0736-9199]

Members (8):
EMD, TGFB3, MYL2, JUP, MYL3, HCN4, PRKAG2, GYG1

Exact source: HP:0010872
